# Primary somatosensory area, upper limb, layer 1

Organism: Mus musculus
Source: Enrichr library Allen Brain Atlas
Set type: genes expressed above or below the brain average in a brain structure
Resource: http://www.brain-map.org/

Up-regulated or higher (301):
Abra, Acad10, Acap1, Ccr9, Acp3, Acsm3, Adam20, Adat1, Agmat, Agxt, Amz1, Ano2, Arhgap9, Arl13a, Arpp19, Asf1a, Asgr2, Aspscr1, Atad5, Atoh8, Avil, B3gnt7, Bhmt, Bicdl2, Bmp1,
Bola1, Bpifc, Bsnd, C14ORF119, C17ORF50, C1qtnf2, C2ORF69, C3, C7ORF25, Ca5a, Cav2, Ccdc73, Ccdc86, Ccdc9, Ccnd3, Ccng2, Ccnt1, Ccr7, Cd19, Cdca3, Cebpe, Cenpm, Cep72, Chac2, Cib1,
Cibar1, Clcnkb, CLEC18B, Cnr2, Crip3, Cstf3, Ctu1, Cuedc1, Cwf19l1, Cxcl17, Cxcr6, CXORF56, Cybrd1, Dctn6, Dctpp1, Ddn, Ddx19a, Def6, Dennd1c, Derl2, Dlg5, Dlgap3, Dmbt1, Dppa5a, Dtwd1,
Dtx2, Duoxa2, Dusp18, Dynlt5, Edn2, Efnb1, Egln1, Eif4ebp1, Emcn, Emx1, Enpp3, Epha2, Eps8l3, Epsti1, Eras, Esm1, Evpl, Ext2, Extl1, Fadd, Fam110d, Fam20a, Fbln5, Fbxl14, Fmo5,
FUT10, Fuz, Fzd3, G2e3, Gadd45a, Gca, Gemin5, Gimap6, Gipc1, Gipr, Glyctk, Grxcr1, Gsc2, Gsg1, H2bc7, Haus7, Hbegf, Hebp2, HLA-A, Hoxb1, Hoxb3, Hoxb8, Hoxd12, Hpgds, Hps6,
Hsh2d, Icam2, Id2, Ifi204, Igfbp6, Igfn1, Il13, Il17b, Il17ra, Il20ra, Il23a, Il9r, Inpp5d, Itga3, Itgb7, Itpa, Katnal1, Kcnk5, Rbp2, Klf10, Klhdc1, Klk5, Klrg1, Krt82, Lipc,
Lipf, Lmtk2, Loxl1, Lrrc4c, Lrrtm4, Lrwd1, Lsm6, Mageh1, Man1a2, Map4k1, Mapk4, Mcoln2, Hgf, Mlana, Mllt3, Morc1, Mrpl14, Ms4a2, Mtfr1, Myl2, Mylk3, Myo1b, Nagpa, Ndp, Necap2,
Nedd4l, Nek6, Nfatc4, Nmrk2, Nnmt, Noxa1, Nr2f2, Tec, Nrk, Nrtn, Nt5dc2, Nudt5, Nudt6, Oip5, Omd, Opn1sw, Orc6, Osgep, Oxnad1, Pak6, Pck1, Pck2, Pcsk9, Pde7b, Pde8b,
Pdzrn3, Pglyrp3, Phlda2, Phox2a, Plekhf1, Plk5, Poll, Polr2h, Polr3f, Pop1, Prelid2, Prex1, Procr, Psmb3, Pth1r, Ptk2, Qtman, Rab17, Rab6a, Rad9b, Ramp1, Rangrf, Rasal3, Rbbp4, Rbm7,
Rfc5, Rfwd3, Rilpl2, Rnaseh1, Rprd1a, Scamp4, Sec13, Sec22a, Sectm1b, Selenok, Sema3g, Serpinb11, Sesn2, Slamf6, Slc17a2, Slc25a46, Slc47a1, Slc4a11, Slc5a12, Smad3, Spam1, Spata1, Srfbp1, Srpk2, Stard3,
Stard8, Sult1c2, Tab2, Taf1d, Tapbpl, Tbc1d20, Tbl1xr1, Tbp, Tcaf2, Tdg, Tent5b, Tg, Tgm4, Thpo, Tinagl1, Tlcd3a, Tlnrd1, Tm7sf2, Tmbim4, Tmed6, Tmem168, Tmem220, Tmem221, Tmem86a, Tmprss11e,
Tpsg1, Tram1l1, Trappc6a, Trem2, Trim11, Trim27, Trim28, Trpm6, Tspan15, Tyrp1, U2af2, Ube2g1, Ulbp1, Usp4, Utp25, Vangl1, Wdr48, Wrnip1, Xpo5, Zcwpw2, Zdhhc8, Zfp407, Zfp507, ZNF416, ZNF446,
ZNF606

Down-regulated or lower (300):
Aatk Acad9 Acsf3 Acsl5 Actg2 Adck5 Adcyap1r1 Adprh Agfg1 Akt1 Aldoa Amfr Ank Ankrd10 Ap2a1 Aplp1 Apoe Arhgap21 Arhgef1 Arhgef17 Arl6ip1 Arl8a Arpc5l Arrdc3 Atp1b1
Atp1b3 Atp2b3 Atp5f1a Atp5f1c Atp6ap2 Atp6v0b Atp6v1c1 Atp6v1e1 Atxn2l Atxn7 Becn1 Bicra Brd8 Bsg Btf3l4 Btnl9 C12ORF50 C15ORF41 C20ORF27 Cadm3 Canx Ccdc47 Ccdc6 Ccnk Cct4
Cd248 Cd81 Cd99l2 Cdc50a Cenpf Cep250 Cfdp1 Chchd10 Chchd2 Chd6 Clcn3 Cldn5 Cope Cpe Crtc3 Cst3 Ctnna3 Ctsb Ctsd CTSV Cuedc2 Dcaf11 Dgat1 Dgcr8 Dhrs1
Dlgap4 Dnajc11 Dnajc18 Eif5 Eno2 Eps15 Espl1 Etnk1 Fam114a2 Fastk Flywch1 Flywch2 Gabarap Gabarapl1 Gan Gars1 Gltp Glyr1 Golga7 Got2 Gpi1 Gprc5b Grin1 Grina Gtf2ird1
Gys2 Habp4 Haghl Hcn4 Hdac11 Hdac2 Hdac6 Hdgf Hectd4 Hint3 Hoxa5 Idh3b Idh3g Igfbp7 Iqgap1 Itsn1 Jun Kansl2 Kbtbd11 Kif1a Kif2a Klc1 Klhl18 Klkb1 Krt26
Leng8 Limk2 Fez1 Maged1 Map3k4 Map4k4 Mapk3 Mapre3 Mbnl2 Mcph1 Mdh2 METTL2A Mgrn1 Mid2 Morf4l2 Mrpl20 Mrps7 mt-Nd3 Mag Myh11 Naca Nae1 Ncam1 Ncs1 Ndrg1 Drg1
Ndrg2 Ndufa12 Ndufb10 Ndufs1 Ndufv2 Ndufv3 Neu3 Nfasc Nfkb1 Nol6 Nrg2 Nrsn2 Nsg1 Ocln Odf2l Optc P3h4 Pacs2 Paip2b Pcyt2 Pdgfrb Pfkm Picalm Pick1 Pik3ca
Plekhb2 Plp1 Prepl Mbp Prkar1a Prkn Prrc2c Psma6 Psmb1 Psmb11 Psmd1 Qki Rab14 Rab21 Rab6b Rad21 Ralgds Rasa1 Rbm4 Rcn2 Reep1 Rer1 Rgs5 Rhpn2 Rnd3
Rnf13 Rnf34 Snurf Rp9 Rpl13a Rpl15 Rpl4 Rpl6 Rpl7a Rpl8 Rps2 Rps27a Rpsa Rrm1 S100a16 Scaf11 Scamp5 Scg3 Scn1b Scoc Sdha Sec61g Selenop Sema6d Serinc3
Serinc5 Sesn3 Sez6l2 Sfpq Sgms1 Sirt2 Skp1 Slc25a11 Slc25a17 Slc25a3 Slc27a4 Slc30a9 Slc35a5 Slfn5 Smyd2 Snap47 Snrpn Snx14 Sox10 Spag9 Spock2 Sqle Sqstm1 Srxn1 Stra8
Stx16 Stx7 Sucla2 Sult4a1 Tars2 Tatdn2 Tbc1d9b Tcf25 Tdrd7 Tecr Tle5 Tmbim1 Tmem14c Tmem184b Tmem234 Tmem59 Tnfrsf21 Tob1 Tpt1 Trap1 Tshz1 Tspan2 Tspan3 Tuba1a Tuba1b
TUBA3E Tubb3 Ube2l3 Ube3a Ubn2 Uckl1 Unkl Uqcrfs1 Usf1 Ushbp1 Uso1 Usp9x Vdac1 Wbp2 Wdfy3 Wdr1 Wnt8a Wscd1 Zfp219 Zfp280c Zfp385a Zfp827 ZNF717 Znrd2
